lipid droplets present in normal numbers
Schizosaccharomyces pombe, PomBase single-locus phenotype annotations

A physical cellular phenotype observed in the vegetative growth phase of the life cycle in which a cell contains a normal number of lipid droplets.

Identifier: FYPO:0006791
Synonyms: lipid droplets present in normal numbers during mitotic cell cycle; lipid droplets present in normal numbers during vegetative growth
Parent terms: is a normal subcellular component during vegetative growth

Genes whose perturbation gives this phenotype (4):
- acl1 (ATP citrate synthase subunit 1): acl1delta (deletion, microscopy) PMID:30355493
- acl2 (ATP-citrate synthase subunit 2): acl2delta (deletion, microscopy) PMID:30355493
- cbf11 (DNA-binding transcription factor, CBF1/Su(H)/LAG-1 family Cbf11): cbf11delta (deletion, microscopy) PMID:39652606
- mga2 (IPT/TIG ankyrin repeat-containing transcription regulator): mga2delta (deletion, microscopy) PMID:39652606
